GO term: microtubule lateral binding
Species: Candidozyma auris
Database: Gene Ontology annotations
Description: Binding to the side of a microtubule.
Identifier: GO:0099609
Parent terms: is a microtubule binding
Aspect: molecular function
Evidence codes: IEA electronic annotation

Genes annotated directly (1):
- B9J08_003387: enables, IEA
